LEOPARD Syndrome
Homo sapiens, DisGeNET, all sources

UMLS: C0175704
Class: Disease or Syndrome

Score 0.3 or more (22):
PTPN11 RAF1 BRAF MAP2K1 SOS1 EPHA2 HRAS KRAS PTEN SHOC2 NRAS PPP1CB MAP2K2 RASA1 RASA2 RIT1 RRAS SOS2 LZTR1 PPP1R13L MRAS A2ML1

Score below 0.1, mostly text-mined (25):
AKT1, MTOR, NF1, PIK3CG, MAPK3, ACP1, DSP, EGF, EPHB2, FBN1, FXN, GAB1, IRS1, NFATC4, PIK3CA, PIK3CB, PIK3CD, MAPK1, MAP2K7, SLC12A3, TSC1, ZHX2, SASH1, TESC, CDC73
